Phenotype: abolished histone H3-K36 dimethylation at promoter during vegetative growth
Species: Schizosaccharomyces pombe
Database: PomBase single-locus phenotype annotations
Description: A cellular process phenotype observed in the vegetative growth phase of the life cycle in which dimethylation of lysine at position 36 of histone H3 in one or more promoter regions does not occur.
Identifier: FYPO:0006403
Synonyms: abolished histone H3 K36 dimethylation at promoter during vegetative growth; abolished histone H3K36me2 at promoter during vegetative growth; abolished histone lysine H3 K36 dimethylation at promoter during vegetative growth; histone H3-K36 dimethylation abolished at promoter during vegetative growth; histone H3-K36 dimethylation absent at promoter during vegetative growth
Parent terms: is a abnormal histone H3-K9 methylation during vegetative growth; is a abolished histone H3-K36 methylation during vegetative growth

Genes whose perturbation gives this phenotype (1):
- set2 (histone lysine H3-K36 methyltransferase Set2): set2delta (deletion, Chromatin immunoprecipitation experiment) PMID:28903048
